Relations of Homo sapiens PIK3R2 in MSigDB transcription factor motif sets, through Pathway Commons

PIK3R2 has its expression controlled by GABPA; GABPB2; SP1; STAT6; TP53.